# regulation of triglyceride transport

Organism: Macaca mulatta
Source: Gene Ontology annotations
Aspect: biological process
Evidence codes: IEA electronic annotation

Any process that modulates the frequency, rate or extent of triglyceride transport.

Genes annotated directly (2):
- ANGPTL3 (angiopoietin like 3): involved in, IEA
- ANGPTL4 (angiopoietin like 4): involved in, IEA

Further genes annotated to more specific terms (3):
LPL LPCAT3 DENND5B

Identifier: GO:1905883
Synonyms: regulation of triacylglycerol transport
Parent terms: is a regulation of acylglycerol transport
Regulates: regulates triglyceride transport
Child terms with annotated genes: positive regulation of triglyceride transport (3)
